Gene set: kc exo mass spec
Species: Homo sapiens
Database: Enrichr library Enrichr Users Contributed Lists 2020
Set type: gene lists contributed by users
Resource: https://maayanlab.cloud/Enrichr

Genes (33):
- ITGA2 (integrin subunit alpha 2)
- CTNNB1 (catenin beta 1)
- SLC1A5 (solute carrier family 1 member 5)
- CKAP4 (cytoskeleton associated protein 4)
- HSD17B12 (hydroxysteroid 17-beta dehydrogenase 12)
- RPS4X (ribosomal protein S4 X-linked)
- ACO2 (aconitase 2)
- ARF3 (ARF GTPase 3)
- PRDX1 (peroxiredoxin 1)
- STOM (stomatin)
- RPL18 (ribosomal protein L18)
- CSNK2A3 (casein kinase 2 alpha 3)
- ECI1 (enoyl-CoA delta isomerase 1)
- IQGAP1 (IQ motif containing GTPase activating protein 1)
- RPL15 (ribosomal protein L15)
- MKRN3 (makorin ring finger protein 3)
- ERMP1 (endoplasmic reticulum metallopeptidase 1)
- RTN4 (reticulon 4)
- SLC25A24 (solute carrier family 25 member 24)
- SFN (stratifin)
- HSPA9 (heat shock protein family A (Hsp70) member 9)
- CTNNA1 (catenin alpha 1)
- TOMM40 (translocase of outer mitochondrial membrane 40)
- CCT4 (chaperonin containing TCP1 subunit 4)
- SLC25A3 (solute carrier family 25 member 3)
- NT5E (5'-nucleotidase ecto)
- CSNK2A1 (casein kinase 2 alpha 1)
- ALDH2 (aldehyde dehydrogenase 2 family member)
- UQCRC2 (ubiquinol-cytochrome c reductase core protein 2)
- SHMT2 (serine hydroxymethyltransferase 2)
- DLD (dihydrolipoamide dehydrogenase)
- GLUD2 (glutamate dehydrogenase 2)
- GLUD1 (glutamate dehydrogenase 1)
